GO term: glutaminyl-tRNA aminoacylation
Species: Canis lupus familiaris
Database: Gene Ontology annotations
Description: The process of coupling glutamine to glutaminyl-tRNA, catalyzed by glutaminyl-tRNA synthetase. The glutaminyl-tRNA synthetase is a class-I synthetase. The activated amino acid is transferred to the 2'-OH group of a glutamine-accetping tRNA. The 2'-O-aminoacyl-tRNA will ultimately migrate to the 3' position via transesterification.
Identifier: GO:0006425
Parent terms: is a tRNA aminoacylation for protein translation
Aspect: biological process
Evidence codes: IBA biological aspect of ancestor; IEA electronic annotation

Genes annotated directly (1):
- QARS1 (glutaminyl-tRNA synthetase 1): involved in, IEA; IBA
